Disease: hereditary spastic paraplegia 9A
Species: Xenopus laevis
Database: Alliance of Genome Resources disease annotations
Description: A hereditary spastic paraplegia that has material basis in autosomal dominant heterozygous mutation in the ALDH18A1 gene on chromosome 10q24.
Identifier: DOID:0110824
Synonyms: AD-SPG9A; autosomal dominant complex spastic paraplegia type 9A; autosomal dominant spastic paraparesis; autosomal dominant spastic paraplegia 9A; bilateral cataracts, gastroesophageal reflux, and spastic paraparesis with amyotrophy; cataracts, motor neuronopathy, short stature and skeletal abnormalities
Parent terms: is a autosomal dominant disease; is a hereditary spastic paraplegia; is a cataract; is a Growth Disorders
Evidence codes: IEA electronic annotation

Associated genes (1):
- aldh18a1.L (aldehyde dehydrogenase 18 family member A1 L homeolog): implicated via orthology, IEA based on ALDH18A1 (Hsa)
